Organism: Mus musculus
Source: Enrichr library MGI Mammalian Phenotype 2017
Set type: genes associated with a phenotype

Genes (13):
- Pten (phosphatase and tensin homolog)
- Gria1 (glutamate receptor, ionotropic, AMPA1 (alpha 1))
- Apba2 (amyloid beta precursor protein binding family A member 2)
- Grn (granulin)
- Cyp19a1 (cytochrome P450, family 19, subfamily a, polypeptide 1)
- Gng8 (guanine nucleotide binding protein (G protein), gamma 8)
- Trpc2 (transient receptor potential cation channel, subfamily C, member 2)
- Kirrel3 (kirre like nephrin family adhesion molecule 3)
- Crebbp (CREB binding protein)
- Drd2 (dopamine receptor D2)
- Esr1 (estrogen receptor 1 (alpha))
- Lsamp (limbic system-associated membrane protein)
- Nos1 (nitric oxide synthase 1, neuronal)

Gene set: MP:0003862 decreased aggression towards males
